Organism: Homo sapiens
Source: Harmonizome dataset HMDB Metabolites of Enzymes
Set type: metabolite
Association: protein-metabolite associations by manual literature curation
Measurement: association by literature curation

Genes (34):
- APOA1 (apolipoprotein A1)
- APOA4 (apolipoprotein A4)
- APOA5 (apolipoprotein A5)
- APOB (apolipoprotein B)
- APOC3 (apolipoprotein C3)
- APOE (apolipoprotein E)
- CD36 (CD36 molecule (CD36 blood group))
- CEL (carboxyl ester lipase)
- CES1 (carboxylesterase 1)
- CETP (cholesteryl ester transfer protein)
- CPT1A (carnitine palmitoyltransferase 1A)
- CPT1B (carnitine palmitoyltransferase 1B)
- CPT2 (carnitine palmitoyltransferase 2)
- DGAT1 (diacylglycerol O-acyltransferase 1)
- DGAT2 (diacylglycerol O-acyltransferase 2)
- LIPA (lipase A, lysosomal acid type)
- LIPC (lipase C, hepatic type)
- LIPE (lipase E, hormone sensitive type)
- LIPF (lipase F, gastric type)
- LIPG (lipase G, endothelial type)
- LPL (lipoprotein lipase)
- MGLL (monoglyceride lipase)
- MOGAT1 (monoacylglycerol O-acyltransferase 1)
- MOGAT2 (monoacylglycerol O-acyltransferase 2)
- MOGAT3 (monoacylglycerol O-acyltransferase 3)
- MTTP (microsomal triglyceride transfer protein)
- P4HB (prolyl 4-hydroxylase subunit beta)
- PLB1 (phospholipase B1)
- PNLIP (pancreatic lipase)
- PNLIPRP1 (pancreatic lipase related protein 1)
- PNLIPRP2 (pancreatic lipase related protein 2 (gene/pseudogene))
- PNPLA3 (patatin like domain 3, 1-acylglycerol-3-phosphate O-acyltransferase)
- PNPLA4 (patatin like domain 4, phospholipase and triacylglycerol lipase)
- SLC27A1 (solute carrier family 27 member 1)

Gene set: TG(20:4(5Z,8Z,11Z,14Z)/18:1(9Z)/18:4(6Z,9Z,12Z,15Z))
Link: http://www.hmdb.ca/metabolites/HMDB54127
